Organism: Danio rerio
Source: Gene Ontology annotations
Aspect: molecular function
Evidence codes: EXP inferred from experiment; IEA electronic annotation; ISS sequence or structural similarity

Genes annotated directly (1):
- ldhd: enables, EXP PMID:30931947; ISS (has input CHEBI:232384; has input CHEBI:232384); IEA

GO term: (2R)-2-hydroxycarboxylate dehydrogenase activity
Catalysis of the activity: a (2R)-2-hydroxycarboxylate + FAD + H+ = a 2-oxocarboxylate + FADH2.
Identifier: GO:0140174
Parent terms: is a (2R)-oxo-acid reductase activity
